# dorsal-ventral compartment boundary of the wing disc

Organism: Drosophila melanogaster
Source: Alliance of Genome Resources curated wild-type expression

A compartment boundary that divides the wing pouch into dorsal and ventral compartments. This boundary corresponds to the wing margin in the adult. It arises during the third instar stage.

Genes expressed here (30):
- ac (achaete): (wandering third instar larval stage, immunohistochemistry) PMID:15056609
- aos (argos): (third instar larval stage, in situ reporter) PMID:16815386
- bbg (big bang): (wandering third instar larval stage, in situ reporter) PMID:12782275; (third instar larval stage, in situ reporter) PMID:20226779
- CG6191 (uncharacterized protein): (third instar larval stage, in situ reporter) PMID:12324946
- ct (cut): (wandering third instar larval stage, in situ reporter) PMID:7705624; (larval stage, immunohistochemistry) PMID:14973271; 2 more
- dally (division abnormally delayed): (third instar larval stage, in situ reporter) PMID:17045257
- Delta (delta): (wandering third instar larval stage, immunohistochemistry) PMID:12230979
- Diap1 (Death-associated inhibitor of apoptosis 1): (late third instar larval stage, immunohistochemistry) PMID:12021769; (late third instar larval stage, in situ reporter) PMID:12021769
- Dll (Distal-less): (third instar larval stage, immunohistochemistry) PMID:21483663; (third instar larval stage, immunohistochemistry) PMID:19853561; 1 more
- E(spl)m2-BFM (Enhancer of split m2, Bearded family member): (third instar larval stage, RNA in situ) PMID:10903170
- fz3 (frizzled 3): (late third instar larval stage, in situ reporter) PMID:10498678; (late third instar larval stage, RNA in situ) PMID:10498678
- glec (gliolectin): (wandering third instar larval stage, RNA in situ) PMID:16414040
- hbs (hibris): (third instar larval stage, RNA in situ) PMID:11684662; (third instar larval stage, immunohistochemistry) PMID:11684662
- jigr1 (jing interacting gene regulatory 1): (third instar larval stage, in situ reporter) PMID:18085478; (second instar larval stage, in situ reporter) PMID:18085478
- lft (lowfat): (third instar larval stage, RNA in situ) PMID:19710173
- N (Notch): (prepupal stage P3, immunohistochemistry) PMID:21098717; (third instar larval stage, immunohistochemistry) PMID:21098717; 1 more
- nkd (naked cuticle): (third instar larval stage, RNA in situ) PMID:10693810; (third instar larval stage, RNA in situ) PMID:23250215
- Notum (notum): (third instar larval stage, RNA in situ) PMID:12015973; (third instar larval stage, in situ reporter) PMID:21483663
- pAbp (poly(A) binding protein): (wandering third instar larval stage, RNA in situ) PMID:16414040
- Pdcd4 (Programmed cell death 4): (wandering third instar larval stage, in situ reporter) PMID:16414040
- rho (rhomboid): (third instar larval stage, RNA in situ) PMID:16815386
- sens (senseless): (third instar larval stage, immunohistochemistry) PMID:23385085; (third instar larval stage, immunohistochemistry) PMID:19853561
- Ser (Serrate): (third instar larval stage, in situ reporter) PMID:20226663
- sty (sprouty): (third instar larval stage, in situ reporter) PMID:16815386
- Sulf1 (Sulfated): (late third instar larval stage, immunohistochemistry) PMID:21305649; (larval stage, RNA in situ) PMID:20637191; 1 more
- Vajk3 (Vajk3): (third instar larval stage, RNA in situ) PMID:17174297
- Vang (Van Gogh): (wandering third instar larval stage, immunohistochemistry) PMID:16414040
- vg (vestigial): (second instar larval stage, in situ reporter) PMID:8951063; (third instar larval stage, in situ reporter) PMID:8951063; 4 more
- wg (wingless): (wandering third instar larval stage, immunohistochemistry) PMID:12526814; (wandering third instar larval stage, in situ reporter) PMID:10704395; 8 more
- Wnt6 (Wnt oncogene analog 6): (late third instar larval stage, RNA in situ) PMID:11335117

Identifier: FBbt:00007643
Parent terms: is a dorsal-ventral compartment boundary of imaginal disc; part of wing disc
